microRNA: mmu-let-7j
Species: Mus musculus
Database: DIANA-TarBase v9

Targets supported by HITS-CLIP (1100):
Cep55 Mideas Ddx5 Birc6 Med13l Stom Amer1 Myh9 Phf6 Sbf2 Eya3 Nab1 Tmem167 Extl3 Nfatc1 Thoc2 Sgk3 Tmed8 Smad4 Gnai2 Agpat4 Slc25a11 Smu1 Melk Plcb4
Togaram1 Max Larp4b Psap Uhrf2 Dclre1c Agps Apoc2l Zfp639 Zswim8 Aff1 Rgs2 Tollip Vdac2 Fignl1 Rbm7 Ctr9 Ano6 Nacc1 Stx7 Cd44 Gcnt1 Lims1 Tank Cbx5
Smcr8 Fnbp4 Igf1 Mtmr10 Abca1 Kras Kpna1 Prmt6 Hapstr1 Lair1 Klf6 Pura Exosc7 Tmem156 Atp13a2 Sik1 Hipk3 Cacna1a Appbp2 St18 Gen1 Anks1 Fnbp1 Narf Ulk2
Arhgap12 Mbp Atg16l1 Stard3nl Myc Cyb5r4 Setd1b Dock4 Rad21 Aak1 N4bp1 Uri1 Rab10 Atf6 Gnaq Ubap2l Emp1 Wdr7 Plek Cers2 Cltc Tor1b Camkk2 Il10rb Zfp738
Dot1l Mef2c Ifngr2 Pik3r1 Rmnd5a Bpnt2 Mkln1 Iqgap2 Lpp Baz2a C5ar1 Myo10 Dedd Gtf3c2 Cog3 Marchf7 mt-Nd5 Srcap Fnbp1l Znrf2 Luc7l3 Marcks Ankrd17 Gvin1 Smc2
Tyk2 B3galnt1 Atf4 Epha4 Wdtc1 Slc25a25 Dlg1 Bcar3 Rb1cc1 Slc6a6 Picalm Pnrc2 5031439G07Rik Slc25a12 Ctnna1 Psd4 Nucks1 Dhx32 Rbpj Zfp970 Matr3 Ambra1 Zranb3 Zdhhc13 Cad
AU022252 Znfx1 Npc1 Rere Kcnj2 Inpp1 Gimap4 Epc1 Smg1 Plekhm1 Rbm47 Ctnnb1 Ppm1h Tnfrsf1b Blmh Brd2 Nfat5 Dennd6a Rbms1 Ino80 Ddx39b Midn Zdhhc5 Snx13 Slc38a2
Srrm2 Hnrnpr Cblb Cnot1 Rac1 Tnks Rnf213 Snx24 Ubr2 Marcksl1 Tcf7l2 Tm9sf3 Farsb Gns Slc16a10 Asah1 Atp2b1 Chd8 Tm9sf2 Nfam1 Mnt Tyrobp Pik3ca Resf1 Kctd3
Tpp2 Septin11 Akr1a1 Naca Snrnp200 Slc71a2 Wapl Dock8 Pkn2 Cnot6l Rlim Dpp3 Cd72 Smchd1 Ino80d Atxn7l3b Nbeal2 Sesn1 Qki Tbl1xr1 Slc38a1 Hnrnpdl Helz2 Enc1 Slc6a8
Pik3c2a Sack1f Dip2b Pebp1 Ptpn23 2510039O18Rik Ergic2 Gnb1 Pnp Tgoln1 Tor1aip1 Zbtb33 Mms19 Atp9b Ss18 Socs4 Fam193a Plagl2 Itga4 Gatad2b Erbb3 Abl2 mt-Cytb Helz Camk2g
Cxcl2 Cyfip1 Sav1 Zbtb3 Tshz1 Trpm7 Zfp654 Tmbim6 Bptf Phactr4 Trib1 Brms1l Pan3 Ogt Vps54 Cttnbp2nl Ero1a Ndufb7 Acox3 Eif3b Ago2 Ankrd28 Iqsec1 Trp53inp1 Arhgap5
Rufy3 Larp4 Plcg2 Me1 Nup153 Itga5 Septin2 Atp13a3 Rdx Pals2 Fosl2 Atad2 Pip4k2a Bhlhe41 Ptchd1 Prpf8 Prdm4 Mecp2 Fli1 Fus Cln3 Polr3f Ypel5 Dck Parp9
Top1 Fam222b Rnf38 Armc8 Pgm2l1 Sntb2 Wdfy3 Zbtb20 Ubash3b Rspry1 Lrig2 Usp31 Cops2 Brcc3 Hint1 Iqgap1 Ube3a Celf1 Sh2b3 Akt3 Dennd4c Ralgapa1 Notch2 Pik3cb Rprd2
Dars1 Bcl2 Brd1 Gtf2a1 Lsm14a Ppp1r13b Tmf1 Zbed6 Dst Xpo7 Ap3m1 Ppip5k2 Zmynd11 Zmiz1 Reep5 Nin Ptprj Nras Tab2 Peak1 Trrap Mtor Wwp1 Trim34a Ctss
Rassf4 Csnk2b Fam98a Kmt2c Capza2 Polb Vapb Rhot1 Zfp146 Bfar Lcor Cbl Gpr137b Sub1 Pitpna Lyst Pnrc1 Nt5c2 Sirpb1a Eif4g1 Rhbdd2 Bclaf1 Rnf149 Mitf Traf3
Fat3 Vps13a Mob1a Pik3cg Arid3b Dhrs3 Ece1 Rock1 Prdx5 Dcp2 Proser1 Cd274 Rp2 Rexo4 Alcam Fbrs Nubp1 E2f8 Mettl28 Izumo4 Ralgapa2 Samd4b Slc20a1 Eif5b Lnpep
Sh3bp2 Cc2d1b Spred1 Gars1 Dnajc3 Nus1 R3hdm1 Prkcd Cdk14 Tsc22d2 Map3k2 Itgal Etf1 Dgkh Mettl4 D030056L22Rik Cep350 Dnajc14 Zc3h8 Slc48a1 Hnrnpab Pou2f2 Pum1 Iars1 Gpc1
Rogdi Ate1 Nufip2 Mff Pias1 Eif4g3 Rab8b Usp33 Hnrnpul2 Tcea1 Klhdc2 Pik3r5 Calu Atxn3 Hip1 Aif1 Dnajb14 Ube2d3 Emsy Fth1 Ahnak Bhlhe40 Tgfbr1 Kif21b Kmt2d
Actr2 Sash1 Lin7c Git1 Jun Zscan26 Plxna1 Kat6a Myo5a Baz1b Trim41 Flrt2 Pea15a Golga4 Rnf41 Aida Slc16a13 Sp3 Fam53a G3bp1 Rab14 Nbas Sel1l Srpk2 Tln1
Pgap1 Adam15 Cic Gramd1b Ell2 Yipf4 Galnt12 Acap2 Zfp655 Dusp7 Errfi1 Cpeb4 Otud5 Oasl2 Pygl Gpnmb Atp2a2 Mob4 Prps1l3 Zfp719 Rreb1 Flna Itprid2 Haus6 Smarca4
Dock2 Phlpp1 Tubb5 Zc3hav1 Srek1ip1 Hivep1 Wdr81 H3f3b Top2a Galnt1 Taok3 Kbtbd8 Auh Crebbp Snx27 Irf2bp2 Mx1 Rab11fip5 Lilrb4b Nmt1 Srgap2 Zfp263 Ppp2r2a Phka2 Rsad2
Prdm1 Ap1b1 Tm9sf4 Rap1a Tut4 Spop Rfx7 Mfsd12 Chd9 Gucd1 Creg1 Ctdp1 Pole2 Rock2 Slc26a2 Dop1a Irak3 Tnfrsf11a Hspa9 Atp8b4 Lrrc32 Serf2 Ppp1r7 Nop9 Zfp827
Trim25 Ctsb Creb5 Ccdc88a Fnip1 Smug1 Cd200r1 Mcm3ap Dmxl1 Slain2 Elf2 Fnip2 Slc25a36 Actn4 Lrpprc Sirt1 Fam120a Itsn2 Aamp Golph3l Cdca4 Wnk1 Spata2 Ncor1 Igf2r
Phip Exoc4 Ubr5 Stk24 Mrc1 Nf1 Zhx1 Ubfd1 Btaf1 Hcfc1 mt-Nd1 Ankle2 Slc8b1 Dnaaf9 Svil Hk3 Fkbp15 Slf2 Acvr1b Cert1 Yeats4 Aopep Abr Ankrd49 Mgat4b
Arhgef7 Oas2 Sephs2 Etnk1 Cd93 Frmd4b Rmc1 Zeb2 Slc23a2 Ndst2 C9orf72 Fermt3 Zap70 Map3k8 Stab1 Trappc12 Tbc1d20 Acin1 Rnf19a Zdhhc18 Fndc3b F11r Kif13b Nsd1 Micall2
Osbpl8 Klf9 Krt7 Dusp6 Srp19 Dnajc13 Tnrc18 Snx8 Sh3bgrl Wdfy4 Rsrc2 Mybbp1a Mbd5 Dicer1 Adipor1 Wdr37 Med23 Cers6 Nfatc2 Tubgcp4 Cdk12 Asph Kmt2e Vamp3 Hccs
Vps13d Yeats2 Pmp22 B4galt6 Pole Myo1f Ascc3 Itsn1 Mrtfb Oxsr1 Tasl2 Csnk1a1 Secisbp2l Armh3 Adam8 Crkl Ap1g1 Cmpk2 Adam10 Pla2g4a Impa1 Cep192 Arid1b Ubn2 Serinc1
Inppl1 Satb1 Tkt Bloc1s4 Trappc1 Slc35e1 Tmem65 Siglec1 Alg11 Mtss1 Cd37 Ddx3x Arhgdia Bend4 Clic4 Piezo1 Apobec3 Unk Tsc22d1 Map7d1 Fbxl5 Lgals8 Tmpo Nsd2 Crlf3
Syncrip Skil Cux1 Kdm2a Rad9a Dgkd Otud4 Rnf115 Kif16b Nav2 Ago3 Ski Plec Slc43a2 Tcerg1 Stk4 Hsp90b1 Alkbh8 Rbm33 Krt14 Psmb5 Mgat2 Mbnl3 Rbbp6 Swap70
Xpo1 Mat2a BC005537 Cerk Sgms1 Arrdc4 Samd8 Aprt Cpa4 Map3k3 Mbnl1 Tanc2 Cdk16 Plekhm2 Zfc3h1 Bzw1 Dpysl2 Prkx Fbxo11 Nsun2 Htt Igfbp4 Zbtb34 Faf2 Cybb
Clns1a Pcdh7 Il6ra Mbd6 Pten Abracl Rbm26 Mdfic Pdzd8 Anxa1 Trim21 Pml Rint1 Yy1 Ganab Jarid2 Nckap1l Prpf40a Edem3 Cdkn1a Flcn Pi4kb Mtdh Gan Adam1a
Rapgef5 Copb2 Lrrfip1 Psme3 Trp53bp1 Zfyve26 Apbb2 Ndufb10 Far1 Serinc3 Rabggtb Cntrl Fgd4 Nipbl Usp42 Naa50 Il6st Smarcc1 Zzef1 Tnrc6a Asap1 Calm1 Glipr2 Capns1 Gmps
Btg2 Zfp644 Ptpn21 Nav1 Kbtbd2 Arpc2 Lmbrd2 Cab39 St13 Ubp1 Lrp6 Zfp871 Vapa Ppp1r15b Gdpgp1 Ltap1 Peli1 Tbrg4 Ampd2 Ptprc Phtf2 Eid1 Ctsc Vcpip1 Msn
Pkd1 Sting1 Gspt1 Macroh2a1 Dock10 Pcyox1l Tnrc6b Stag2 Map3k1 Polr2a Slc1a5 Tnrc6c Gxylt1 Yme1l1 Hpcal1 Dpep2 Nrp2 Tet2 Usp24 Nudcd3 Ncoa2 Chfr Surf6 Ercc6 Reep3
Patl1 Rbl1 Arid2 R3hcc1l Slc35a4 Tlr7 Tbp Wdr77 Zfp513 Klf10 Psma1 Akirin1 Ppfia1 Epb41 Tbc1d14 Thbd Atxn7 Ppp6r1 Plk2 Oas3 Ssb Smarcc2 Cdk6 Tm6sf1 Ddx21
Sdc3 Atxn7l1 Sp2 Foxj3 Nktr Sos2 Tns3 Sept2 Akap8 Eif4ebp2 Cse1l Tmx1 Prrc2b Lmnb1 Ppip5k1 Dpp8 Ncoa3 Nbn Tmem175 Esco1 Mef2d Mob3a Tcirg1 Caprin1 Tnip3
Cadm1 Sdc1 Ctsa Atxn2l Stxbp5 Wac Macir Stub1 Camk2d Abi2 Riok1 Wdfy1 Macf1 Akap10 Cpeb2 Ankhd1 Gnpda1 Cggbp1 Larp1 Myadm C1galt1 Pogz Csf1r Ncstn Zfp281
Cldnd1 Brwd1 Twf1 Fry Prrc2a Prmt3 Bach1 Ncoa6 Zfp618 Peds1 Mmp12 Tent4a Gpd2 Ehd4 Anxa6 Msr1 Dnajc7 Eps15 Pctp Ccnl2 Zmynd19 Suco Cbfb Pnpla7 Nisch
Pde6d Ewsr1 Cd47 Spast Selenop Mapre2 Med13 Galnt7 Mga Eea1 Ecpas Pnpla6 Pgs1 Uhmk1 Slc35b4 Myo9a Il12rb2 Vti1b Hnrnpul1 Ccnt2 Stambpl1 Rc3h2 Lsm12 Slc35d2 Rnf44
Akap11 Ppp1r12a Jmjd1c Necap1 Tlk1 Ythdf1 Morc2a Hinfp Mcfd2 Il10ra 9930111J21Rik2 S1pr2 Clasp2 Bicd2 Colgalt1 Kpna4 Pbx2 Bri3bp Nsf Ppig Clint1 B2m Orc5 Hsph1 Usp34
Srrt Kctd12 Ccr2 Xrn2 Brd4 Ifnar1 St3gal5 Dusp11 Stk38 Cdyl Adnp Lsm3 Slc37a2 Dync1li2 Ap5b1 Pfkm Auts2 Rab11b Aplp2 Slc4a7 Kdm6a Ptar1 Cx3cr1 Prrc2c Tanc1
Rab7b Hjurp Plekhn1 Apeh Pik3ap1 Trem2 Brd8 Cnot10 Pspc1 Ncapg2 Cep170 Slc35d1 Spcs3 Synj1 Mlec Usp4 Arid1a Vps29 Pabpc1 Mycbp2 Csf2rb Ankrd52 Kmt5b Katnbl1 N4bp2l1
Zfp260 Scyl3 Poglut1 Nup58 Rnf111 Ep300 Uba1 Dph6 Ubap2 Scfd2 Ppp1r10 Kctd21 Rbm39 Synj2 Bcl6 Jak1 Tec Tpr Pwwp2a Pdcd6ip Phldb1 Usp25 Ash1l Herc1 Ttc14
Patz1 Pnisr Elovl1 Ifi208 Fam76b Abhd12 Ctsz Rasa1 Hsd17b12 Ankfy1 Csk Epb41l2 Kpnb1 Vwa5a Slco4a1 Dgcr2 Ints6l Kdm7a Mtpn Gosr1 Ulbp1 Zfp652 Wasl Nudt4 Dync1h1
